Organism: Homo sapiens
Source: Harmonizome dataset CCLE Cell Line Gene Expression Profiles
Set type: cell line
Association: gene-cell line associations by differential expression of gene across cell lines
Measurement: gene expression by microarray

High expression (298):
ERN2, OSBPL1A, GLB1, RMC1, LGALS4, SIAE, IMPACT, BTNL8, A4GNT, REG4, RIOK3, CLDN18, ASTE1, TSEN2, CES2, PLA2G10, RBBP8, ST20-AS1, NT5C1A, LOC100505853, OR51I2, ATP9A, FFAR4, F5, SLC9A2,
DZIP1L, OSBPL7, LINC00687, ZNF816, SRY, ANXA10, ECH1, SEPTIN12, LRRC56, ENTPD5, HMGCS2, USF3, PLLP, LIPF, ENOSF1, COL27A1, LOC93432, TSPAN8, FGF23, SLC6A20, SFT2D3, GABRR3, H2AC15, PRDM10-DT, LOC284294,
SARS2, OR5J2, POU2AF3, TUSC7, UMOD, ZDHHC20, MS4A5, LACTB2, SUMF1, ITPK1-AS1, CYSTM1, LOC339666, KRTAP4-11, KRTAP4-2, HYKK, STPG2, LOC339568, ANGPTL3, KCNQ1, LOC100506351, TGM6, EHHADH, GP2, GALC, IMPDH1,
UTS2R, KLHDC2, PRDM14, GOLGA6L2, FLG2, HYAL6P, LMNTD2, DBR1, ACVR1B, SLC37A4, LINC00486, TSLIG3C, CABP2, DGAT1, CHDH, SEMG1, TMEM95, C2orf72, VILL, KIR3DL1, PRKCG, HSD17B4, LOC400099, TESC, MYOG,
CDH17, GSAP, CYP2B6, CRISP1, LOC100506107, CDK10, ATOH1, SUCLG2, WNT3, RTP1, BTNL9, OR2J3, CABLES1, H2BW2, H4C13, LOC100505635, IHH, OR5P2, NR1H3, LOC100505711, TRIM78P, CTSE, LGR5, CLNK, DGAT2,
KCNV2, CRLS1, TM4SF5, BTNL3, LOC401176, OR7A10, NODAL, PRLH, NHERF4, NDUFB5, ACAA1, THEM6, LOC340074, LGALS2, VSIG1, ASL, ALG1, NUDT12, CCNB2, SPINK5, TSG101, ADH1C, AMN, TST, DEGS2,
KRT71, AACS, CTAGE11P, SLCO1C1, PGLYRP1, ATP9B, GMEB2, IQGAP2, NSMCE4A, STOML3, GATA6, CLPS, ADCK1, CRYGN, SPINK4, HOTTIP, LOC729173, INTS14, ABCC13, MAGEC3, TRABD2A, CCDC116, SULT1C2, HSD17B2, SIGLEC1,
ACADS, NOX1, VENTXP1, OR10H3, PLEKHH1, IMPG2, PBLD, RBP3, AFG3L2, HHLA1, LMNTD1, AQP6, GRM1, CRYAA, PPARG, PRSS3, CNGA4, LOC100130111, CARMIL1, LOC284578, PTPN4, COLCA1, GJA8, ERLN, PLCXD2,
LOC100506497, LINGO3, IQCF2, GRID1, PRSS50, OR10J1, SMIM20, SLC17A4, GDE1, IRS4, SPATA32, APOB, TRNT1, IL17D, TRAV26-2, ECT2, OR7C1, SLC24A1, LINC00543, TLN2, TGM4, LBX1, TM4SF20, SPRING1, UNC5CL,
PGC, RALGPS1, SLC10A2, CLDND2, C8orf74, LYZ, TFF2, LOC730102, BCL2L14, CDX4, SPATA20, TRIM7, PCDHGC5, SMIM19, SPRN, MTG2, SLC13A2, AHSP, EFNA2, SYNDIG1L, ST20, TNFRSF11A, KAT5, ZFP41, PKDCC,
LMAN1L, DPP8, PLCL2, LOC100507562, TMEM63A, RAD54B, GATM, VSIG2, ETFA, PROC, LRRC52, CRP, AGR3, GUCA2A, RETNLB, GPR21, CCL19, MGAT4B, C1QTNF7, TMEM45B, LGMN, MIR3936HG, DECR2, EIF3K, CLDN2,
FGFR4, FBXW4, CADPS2, DACT2, LOC574538, DNAJC22, HOXA-AS3, OR3A1, CPVL, PAK4, COX6B1, GSTA3, KLC4, VSIG10, FOXQ1, LOC644656, SLC25A13, DNAJC19, GNAT1, FGF22, PRSS3P2, FLJ31104, PSMG2

Low expression (154):
PAQR3, CDC37L1, DHRS7B, AKAP10, APPBP2, RAD51C, NKIRAS2, USP22, CASC3, XPR1, TMEM11, MAP2K3, RAB2B, STXBP4, SNAPC3, MAP7D1, GDI1, IDS, HAUS6, TPST2, GNA13, CSNK1E, TUT4, TRIT1, ANKRD13C,
YARS1, ACTG1, UBQLN2, FAM234B, LOC401134, KATNAL1, NPLOC4, RLIM, KPNA6, PCK2, SLC24A4, RNF31, SLC25A12, PRKAR1A, CDC27, GOLT1B, UHRF2, FGFR1OP2, ZNF230, SUPT5H, MORF4L2, TXLNA, NIN, GTF2F1, SOCS7,
TAF12, ZNF18, UBE2G2, ARFGAP3, PSG3, MOSPD1, SLC9B2, PTAR1, RETREG3, TMC1, MAP2K4, DYRK3, TTC19, PNPLA6, WDR44, C22orf42, CRKL, SACS, BTF3L4, EOLA2, MAP2K2, WBP2, MCRIP1, FAM50A, LDAH,
HYAL1, SMG8, GRIPAP1, CCDC77, ZSCAN26, ME2, CCDC71L, MMGT1, LDB2, SPRR1B, CSNK1D, ACLY, COIL, OTUD5, NRDC, MTNAP1, CMAS, UBE2O, CREB3L2, CLASP1, GNL3L, CFAP20DC, ANKRD17, USP51, EFCAB7,
ZNF644, DPH5, SEC22B, EIF1, CD99L2, FERRY3, ABCB9, FOXJ3, MYO5A, TOR1AIP1, PSMD5, RABGGTA, LRRIQ3, MAD1L1, ELOF1, SMAD4, BBS7, BPGM, INTS13, CFAP36, WNK1, PACC1, DHX57, GRB2, LDHB,
VCF1, RAB9A, NMT1, RBMX2, NONO, SH3BGR, EMC9, MAGEC1, RBM10, PSMD3, GLA, PHF6, GNA12, FLNA, ZBTB33, UBE2D3, TRPC1, C1orf52, POLR1HASP, LOC100507557, UBE2A, CDK5R1, DOT1L, ADA, MACF1,
VPS37A, TTC5, EXOSC9, WDR47

Gene list: PATU8988S
